Pathway: JNK signaling in the CD4+ TCR pathway
Species: Mus musculus
Database: NCI-Nature Pathway Interaction Database, Enrichment Map gene sets
Note: members projected from human orthologs

Genes (14):
- Crk (Crk proto-oncogene, adaptor protein)
- Mapk8 (mitogen-activated protein kinase 8)
- Map2k4 (mitogen-activated protein kinase kinase 4)
- Map3k1 (mitogen-activated protein kinase kinase kinase 1)
- Crkl (Crk like proto-oncogene, adaptor protein)
- Dbnl (drebrin-like)
- Map3k8 (mitogen-activated protein kinase kinase kinase 8)
- Map3k7 (mitogen-activated protein kinase kinase kinase 7)
- Lcp2 (lymphocyte cytosolic protein 2)
- Grap2 (GRB2-related adaptor protein 2)
- Prkcb (protein kinase C, beta)
- Lat (linker for activation of T cells)
- Jun (Jun proto-oncogene, AP-1 transcription factor subunit)
- Map4k1 (mitogen-activated protein kinase kinase kinase kinase 1)
